# lymphangioma

Organism: Homo sapiens
Source: Rat Genome Database disease ontology annotations
Evidence codes: IAGP association of genotype and phenotype; IEP expression pattern

A benign vascular tumor that is composed of dilated lymphatic channels.

Genes annotated directly (4):
- PIK3CA (phosphatidylinositol-4,5-bisphosphate 3-kinase catalytic subunit alpha): IAGP from ClinVar PMID:15016963; IAGP from ClinVar PMID:15647370
- KDR (kinase insert domain receptor): IEP PMID:17584927
- NRAS (NRAS proto-oncogene, GTPase): IAGP from ClinVar PMID:12727991
- FLT4 (fms related receptor tyrosine kinase 4): IEP PMID:17584927

Further genes annotated to more specific terms (32):
ARID1A, ASCC1, AXIN2, CACNA1D, CBL, CCND1, CCND2, CDC42, CFTR, CHKA, COL11A2, COL1A1, IGF2BP1, KMT2C, LZTR1, MGAT2, NEB, NIPBL, NKX2-5, PAFAH1B1, PIEZO1, PPP1CB, PTPN11, RAC1, RBP4,
RYR1, SEC23B, SMARCB1, SOS1, SUFU, TET2, TRIO

Identifier: DOID:1475
Synonyms: benign lymphangioma; Cavernous Lymphangioma; cavernous lymphangiomas; congenital lymphangioma; Lymphangioendothelioma; Lymphangioendotheliomas
Parent terms: is a benign vascular tumor; is a Lymphatic Vessel Tumors
Child terms with annotated genes: colonic benign neoplasm (9); cystic lymphangioma (24)
